Organism: Homo sapiens
Source: Enrichr library GlyGen Glycosylated Proteins 2022
Set type: proteins carrying a glycan
Resource: https://www.glygen.org/

Genes (24):
- ANPEP (alanyl aminopeptidase, membrane)
- ATRN (attractin)
- BTN1A1 (butyrophilin subfamily 1 member A1)
- CADM1 (cell adhesion molecule 1)
- CLU (clusterin)
- ECE1 (endothelin converting enzyme 1)
- ENTPD2 (ectonucleoside triphosphate diphosphohydrolase 2)
- ERBB2 (erb-b2 receptor tyrosine kinase 2)
- GNS (glucosamine (N-acetyl)-6-sulfatase)
- GPNMB (glycoprotein nmb)
- HP (haptoglobin)
- KNG1 (kininogen 1)
- LAMC1 (laminin subunit gamma 1)
- LAMP1 (lysosome associated membrane protein 1)
- LTF (lactotransferrin)
- PIGR (polymeric immunoglobulin receptor)
- PSAP (prosaposin)
- PTGFRN (prostaglandin F2 receptor inhibitor)
- PTK7 (protein tyrosine kinase 7 (inactive))
- PTPRK (protein tyrosine phosphatase receptor type K)
- SCARB2 (scavenger receptor class B member 2)
- SERPINA3 (serpin family A member 3)
- SLC3A2 (solute carrier family 3 member 2)
- TNC (tenascin C)

Gene list: G52890YB
